Organism: Xenopus tropicalis
Source: Gene Ontology annotations
Aspect: biological process
Evidence codes: IBA biological aspect of ancestor; IEA electronic annotation

Genes annotated directly (1):
- efna5 (ephrin A5): involved in, IBA

Genes annotated directly: acts upstream of or within, IEA (4):
- pkp1 (plakophilin 1)
- podxl (podocalyxin like)
- tyk2 (tyrosine kinase 2)
- jak2 (Janus kinase 2 (a protein tyrosine kinase))

Further genes annotated to more specific terms (88):
akna ambra1 bcl6 btn2a1 btn2a2 btn3a2 btnl10 btnl8 cbl cblb cd274 cd80 cd86 cela2a cyrib dennd6a dock8 fermt3 fga fgb fgg fgl1a fgl1b hhla2 hspd1
hsph1 icos icoslg igf2 igf3 jak3 klhl25 lgals9 lgals9b lgals9c LOC100485233 LOC100486158 LOC100486763 LOC100489320 LOC100489603 LOC100492877 LOC100494525 LOC100495215 LOC100495695 LOC100496169 LOC100496798 LOC100496873 LOC100496876 LOC100497039 LOC100497195
LOC101731191 LOC101731430 LOC101731445 LOC101732679 LOC101733331 LOC101733514 LOC101733573 LOC101733623 LOC101734343 LOC105945166 LOC105945375 LOC105945593 LOC105945712 LOC105948244 LOC108644855 LOC108645255 LOC116406483 LOC116406665 LOC116406856 LOC116411566 LOC116412071 mfsd2b mhc2-daa mhc2-dab mhc2-dcb
mhc2-dma nexmif pag1 pdcd1lg2 ptpn22 tmx1 tnfaip8l2 tnfrsf14 tnfrsf21 vsir vtcn1 vtcn1.2 znf703

GO term: regulation of cell-cell adhesion
Any process that modulates the frequency, rate or extent of attachment of a cell to another cell.
Identifier: GO:0022407
Parent terms: is a regulation of cell adhesion
Regulates: regulates cell-cell adhesion
Child terms with annotated genes: negative regulation of cell-cell adhesion (23); positive regulation of cell-cell adhesion (30); regulation of cell-cell adhesion mediated by integrin (2); regulation of homotypic cell-cell adhesion (7); regulation of heterotypic cell-cell adhesion (5); regulation of leukocyte cell-cell adhesion (72); regulation of cell-cell adhesion mediated by cadherin (2)
